Organism: Homo sapiens
Source: Harmonizome dataset Sanger Dependency Map Cancer Cell Line Proteomics
Set type: cell line
Association: gene-cell line associations by differential expression of genes across cell lines
Measurement: protein expression by mass spectrometry

Higher abundance (96):
- HMGN5 (high mobility group nucleosome binding domain 5)
- EEF2K (eukaryotic elongation factor 2 kinase)
- ELAC2 (elaC ribonuclease Z 2)
- MCM2 (minichromosome maintenance complex component 2)
- USP19 (ubiquitin specific peptidase 19)
- KCP (kielin cysteine rich BMP regulator)
- ANAPC1 (anaphase promoting complex subunit 1)
- GLT8D1 (glycosyltransferase 8 domain containing 1)
- PTPN18 (protein tyrosine phosphatase non-receptor type 18)
- TTC4 (tetratricopeptide repeat domain 4)
- UNC45A (unc-45 myosin chaperone A)
- CPSF3 (cleavage and polyadenylation specific factor 3)
- PSMB9 (proteasome 20S subunit beta 9)
- ATAD2 (ATPase family AAA domain containing 2)
- MBD2 (methyl-CpG binding domain protein 2)
- MAGEA4 (MAGE family member A4)
- STAMBP (STAM binding protein)
- LGMN (legumain)
- CD2BP2 (CD2 cytoplasmic tail binding protein 2)
- KIF2A (kinesin family member 2A)
- RNF181 (ring finger protein 181)
- COL10A1 (collagen type X alpha 1 chain)
- FAM107B (family with sequence similarity 107 member B)
- AP3B1 (adaptor related protein complex 3 subunit beta 1)
- RNF213 (ring finger protein 213)
- FMNL1 (formin like 1)
- NME7 (NME/NM23 family member 7)
- UBL5 (ubiquitin like 5)
- CD58 (CD58 molecule)
- DNMT1 (DNA methyltransferase 1)
- CCDC50 (coiled-coil domain containing 50)
- MCM5 (minichromosome maintenance complex component 5)
- LOC100653005
- NUDT16 (nudix hydrolase 16)
- ABCF3 (ATP binding cassette subfamily F member 3)
- SMARCA2 (SWI/SNF related BAF chromatin remodeling complex subunit ATPase 2)
- POLE (DNA polymerase epsilon, catalytic subunit)
- ARHGEF12 (Rho guanine nucleotide exchange factor 12)
- LOC100129924
- NOB1 (NIN1 (RPN12) binding protein 1 homolog)
- HIP1 (huntingtin interacting protein 1)
- FILIP1L (filamin A interacting protein 1 like)
- RAB27A (RAB27A, member RAS oncogene family)
- RAB8B (RAB8B, member RAS oncogene family)
- PSMB8 (proteasome 20S subunit beta 8)
- ITGA2 (integrin subunit alpha 2)
- RABGAP1L (RAB GTPase activating protein 1 like)
- ANXA6 (annexin A6)
- SSX1 (SSX family member 1)
- MAP1S (microtubule associated protein 1S)
- BLOC1S1 (biogenesis of lysosomal organelles complex 1 subunit 1)
- TNFRSF8 (TNF receptor superfamily member 8)
- GGCT (gamma-glutamylcyclotransferase)
- DHPS (deoxyhypusine synthase)
- SOWAHC (sosondowah ankyrin repeat domain family member C)
- INPP5F (inositol polyphosphate-5-phosphatase F)
- WRN (WRN RecQ like helicase)
- OSTF1 (osteoclast stimulating factor 1)
- NOS1 (nitric oxide synthase 1)
- CSK (C-terminal Src kinase)
- LOC102723922
- RHOA (ras homolog family member A)
- CAD (carbamoyl-phosphate synthetase 2, aspartate transcarbamylase, and dihydroorotase)
- PKN1 (protein kinase N1)
- PSMB10 (proteasome 20S subunit beta 10)
- CD70 (CD70 molecule)
- NCAPG (non-SMC condensin I complex subunit G)
- SIRT6 (sirtuin 6)
- OXSR1 (oxidative stress responsive kinase 1)
- MCM7 (minichromosome maintenance complex component 7)
- ACTL6A (actin like 6A)
- CDC42 (cell division cycle 42)
- AGFG2 (ArfGAP with FG repeats 2)
- TRIM65 (tripartite motif containing 65)
- RRM2 (ribonucleotide reductase regulatory subunit M2)
- NCAPH (non-SMC condensin I complex subunit H)
- LAP3 (leucine aminopeptidase 3)
- KIF11 (kinesin family member 11)
- RFC4 (replication factor C subunit 4)
- CLCN3 (Cl-/H+ antiporter 3)
- ARID5B (AT-rich interaction domain 5B)
- LAMA1 (laminin subunit alpha 1)
- WDR55 (WD repeat domain 55)
- ABHD14B (abhydrolase domain containing 14B)
- LIMD1 (LIM domain containing 1)
- RNASEL (ribonuclease L)
- RAB8A (RAB8A, member RAS oncogene family)
- GDE1 (glycerophosphodiester phosphodiesterase 1)
- CA2 (carbonic anhydrase 2)
- PSTPIP1 (proline-serine-threonine phosphatase interacting protein 1)
- SMC4 (structural maintenance of chromosomes 4)
- JUNB (JunB proto-oncogene, AP-1 transcription factor subunit)
- AFG2B (AAA ATPase AFG2B)
- PKM (pyruvate kinase M1/2)
- BACC1 (BPTF associated chromatin complex component 1)
- AK6 (adenylate kinase 6)

Lower abundance (98):
ATRN RP2 RSF1 MUL1 TJP1 MAFG RRP8 ZNF592 NECAP1 PHF2 RABAC1 CTPS2 RABL3 PMPCA DCAKD PKN2 SHQ1 MTRF1L SNX4 ITGAV NUCB2 NUMBL ITGA5 HSPA13 TTC17
HSPB1 MRPS21 GNPAT SNF8 TMEM65 SPTA1 CYC1 S100A16 RAP2A BRD1 SRRM2 GFM2 EMC4 PGRMC2 STX3 ZNF346 IDH2 NARS2 SENP3 RBBP9 BCL2L13 SLC34A2 MORC2 GPD2 SUGP2
FZD6 GTPBP6 AMDHD2 TMBIM6 JPH1 FKBP2 HEMGN RNF7 CPT1A PSMB5 ACER2 EBP KRT77 CPNE3 SRSF9 CARS2 SLC25A29 UQCRB ABHD10 BLTP2 LMAN2L FOSL2 LGALS3 KIAA0319L GCSH
TYSND1 ZNF557 MRPS18C FSD1L DDAH2 LIN28A TMEM87A BEND3 SURF4 UQCRH TMEM131 GOSR2 QSER1 MPZL1 QPCTL MUC16 RCN1 ATF7IP INF2 ACADS ECE1 COA1 HNRNPUL2

Set: ATN-1
cell line derived from T-Lymphoblastic Leukemia Tumour (Cell Model Passports, SIDM00233)
Link: https://cellmodelpassports.sanger.ac.uk/passports/SIDM00233
